# increased histone H2B-K119 ubiquitination at subtelomeric heterochromatin during vegetative growth

Organism: Schizosaccharomyces pombe
Source: PomBase single-locus phenotype annotations

A cellular process phenotype observed in the vegetative growth phase of the life cycle in which ubiquitination of lysine at position 119 of histone H2B is increased at subtelomeric heterochromatin. Lysine 119 corresponds to the conserved C-terminal lysine of H2B.

Genes whose perturbation gives this phenotype (1):
- pob3 (histone H2A-H2B chaperone, FACT complex subunit Pob3): pob3delta (deletion, Chromatin immunoprecipitation experiment) PMID:34731638

Identifier: FYPO:0007894
Parent terms: is a increased histone H2B-K119 ubiquitination during vegetative growth
